Organism: Mus musculus
Source: Alliance of Genome Resources curated wild-type expression (part 1 of 2)
Aspect: anatomical structure

Genes expressed here (963):
- 9130024F11Rik: (TS22, RNA in situ) PMID:14681479; (TS22, RNA in situ) PMID:17953485
- Aass: (TS22, RNA in situ) PMID:14681479
- Aatf: (TS22, RNA in situ) PMID:14681479
- Abat (4-aminobutyrate aminotransferase): (TS22, RNA in situ) PMID:14681479
- Abca1: (TS22, RNA in situ) PMID:14681479
- Abcc5 (ATP-binding cassette, sub-family C member 5): (TS22, RNA in situ) PMID:14681479
- Abcc9: (TS22, RNA in situ) PMID:14681479
- Abcd2: (TS22, RNA in situ) PMID:14681479
- Abcf2: (TS22, RNA in situ) PMID:14681479
- Abcg1: (TS22, RNA in situ) PMID:14681479
- Abcg4: (TS22, RNA in situ) PMID:14681479
- Acaa2: (TS22, RNA in situ) PMID:14681479
- Acaca: (TS22, RNA in situ) PMID:14681479
- Acad8: (TS22, RNA in situ) PMID:14681479
- Acad9: (TS22, RNA in situ) PMID:14681479
- Acadl: (TS22, RNA in situ) PMID:14681479
- Acadm: (TS22, RNA in situ) PMID:14681479
- Acadsb: (TS22, RNA in situ) PMID:14681479
- Acat2: (TS22, RNA in situ) PMID:14681479
- Ache: (TS22, RNA in situ) PMID:14681479
- Acly: (TS22, RNA in situ) PMID:14681479
- Aco1: (TS22, RNA in situ) PMID:14681479
- Aco2: (TS22, RNA in situ) PMID:14681479
- Acot1: (TS22, RNA in situ) PMID:14681479
- Acot2: (TS22, RNA in situ) PMID:14681479
- Acot7: (TS22, RNA in situ) PMID:14681479
- Acox1 (acyl-Coenzyme A oxidase 1, palmitoyl): (TS22, RNA in situ) PMID:14681479
- Acsbg1: (TS22, RNA in situ) PMID:14681479
- Acsl3: (TS22, RNA in situ) PMID:14681479
- Acsl6: (TS22, RNA in situ) PMID:14681479
- Acss1: (TS22, RNA in situ) PMID:14681479
- Acss2: (TS22, RNA in situ) PMID:14681479
- Actc1: (TS22, RNA in situ) PMID:14681479
- Actr10: (TS22, RNA in situ) PMID:14681479
- Adamts5: (TS22, RNA in situ) PMID:14681479
- Adar: (TS22, RNA in situ) PMID:14681479
- Adarb2: (TS22, RNA in situ) PMID:14681479
- Adat1: (TS22, RNA in situ) PMID:14681479
- Adcy1: (TS22, RNA in situ) PMID:14681479; (TS28, RNA in situ) PMID:16615126
- Adcy2: (TS22, RNA in situ) PMID:14681479; (TS28, RNA in situ) PMID:16615126
- Adcy3: (TS28, RNA in situ) PMID:16615126; (TS22, RNA in situ) PMID:14681479
- Adcy5: (TS22, RNA in situ) PMID:14681479; (TS28, RNA in situ) PMID:16615126
- Adcy6: (TS28, RNA in situ) PMID:16615126; (TS22, RNA in situ) PMID:14681479
- Adcy7: (TS22, RNA in situ) PMID:14681479
- Adcy8: (TS22, RNA in situ) PMID:17953485; (TS22, RNA in situ) PMID:14681479; 1 more
- Adcy9: (TS22, RNA in situ) PMID:14681479; (TS28, RNA in situ) PMID:16615126
- Aff4: (TS22, RNA in situ) PMID:14681479
- Agk (acylglycerol kinase): (TS22, RNA in situ) PMID:14681479
- Agpat3: (TS22, RNA in situ) PMID:14681479
- Agpat5: (TS22, RNA in situ) PMID:14681479
- Ak2: (TS22, RNA in situ) PMID:14681479
- Ak3: (TS22, RNA in situ) PMID:14681479
- Ak4: (TS22, RNA in situ) PMID:14681479
- Akap8: (TS22, RNA in situ) PMID:14681479
- Akr1a1 (aldo-keto reductase family 1, member A1): (TS22, RNA in situ) PMID:14681479
- Aldh1a3: (TS22, RNA in situ) PMID:14681479
- Aldh7a1: (TS22, RNA in situ) PMID:14681479
- Aldoa (aldolase A, fructose-bisphosphate): (TS22, RNA in situ) PMID:14681479
- Alk (anaplastic lymphoma kinase): (TS23, RNA in situ) PMID:37291945
- Amy1: (TS22, RNA in situ) PMID:14681479
- Ano1: (TS22, RNA in situ) PMID:14681479
- Anp32a: (TS22, RNA in situ) PMID:14681479
- Anpep: (TS22, RNA in situ) PMID:14681479
- Ap2b1: (TS22, RNA in situ) PMID:14681479
- Ap2m1 (adaptor-related protein complex 2, mu 1 subunit): (TS22, RNA in situ) PMID:14681479
- Apba2: (TS22, RNA in situ) PMID:14681479
- Apbb1: (TS22, RNA in situ) PMID:14681479
- Apc: (TS23, RNA in situ) PMID:21267068
- Apc2: (TS23, RNA in situ) PMID:21267068
- Apoe: (TS22, RNA in situ) PMID:14681479
- App: (TS22, RNA in situ) PMID:14681479
- Arf3: (TS22, RNA in situ) PMID:14681479
- Arg2: (TS22, RNA in situ) PMID:14681479
- Arid1b: (TS22, RNA in situ) PMID:14681479
- Art1: (TS22, RNA in situ) PMID:14681479
- Ascl2: (TS22, RNA in situ) PMID:14681479
- Ass1: (TS22, RNA in situ) PMID:14681479
- Atp1a1: (TS22, RNA in situ) PMID:14681479
- Atp1a2: (TS22, RNA in situ) PMID:14681479
- Atp1b1: (TS22, RNA in situ) PMID:14681479
- Atp2b1: (TS22, RNA in situ) PMID:14681479
- Atp2b3: (TS22, RNA in situ) PMID:14681479
- Atp5pf: (TS22, RNA in situ) PMID:14681479
- Atp6ap1: (TS22, RNA in situ) PMID:14681479
- Atp6v0a1: (TS22, RNA in situ) PMID:14681479
- Atp6v0b: (TS22, RNA in situ) PMID:14681479
- Atp6v0c: (TS22, RNA in situ) PMID:14681479
- Atp6v0e2: (TS22, RNA in situ) PMID:14681479
- Atp6v1a: (TS22, RNA in situ) PMID:14681479
- Atp6v1d: (TS22, RNA in situ) PMID:14681479
- Atp6v1e1: (TS22, RNA in situ) PMID:14681479
- Atp6v1g1: (TS22, RNA in situ) PMID:14681479
- Atp6v1h: (TS22, RNA in situ) PMID:14681479
- Atp7b: (TS22, RNA in situ) PMID:14681479
- Atp8a1: (TS22, RNA in situ) PMID:14681479
- Aurkaip1: (TS22, RNA in situ) PMID:14681479
- Auts2: (TS22, RNA in situ) PMID:14681479; (TS26, RNA in situ) PMID:19948250; 1 more
- Axin2: (TS23, RNA in situ) PMID:21267068
- B3galnt1: (TS22, RNA in situ) PMID:14681479
- B3galt2: (TS22, RNA in situ) PMID:14681479
- B4galnt1: (TS22, RNA in situ) PMID:14681479
- Bach1: (TS22, RNA in situ) PMID:14681479
- Bambi: (TS22, RNA in situ) PMID:14681479
- Bcan: (TS22, RNA in situ) PMID:14681479; (TS22, RNA in situ) PMID:17953485
- Bcat1: (TS22, RNA in situ) PMID:14681479
- Bcat2: (TS22, RNA in situ) PMID:14681479
- Bckdhb: (TS22, RNA in situ) PMID:14681479
- Bcl9 (B cell CLL/lymphoma 9): (TS23, RNA in situ) PMID:21267068
- Bco1: (TS22, RNA in situ) PMID:14681479
- Bdh1 (3-hydroxybutyrate dehydrogenase, type 1): (TS22, RNA in situ) PMID:14681479
- Bdnf: (TS22, RNA in situ) PMID:17953485; (TS22, RNA in situ) PMID:14681479
- Bhlhe22 (basic helix-loop-helix family, member e22): (TS22, RNA in situ) PMID:14681479
- Birc5: (TS22, RNA in situ) PMID:14681479
- Bmi1: (TS22, RNA in situ) PMID:14681479
- Bmp4 (bone morphogenetic protein 4): (TS22, RNA in situ) PMID:14681479
- Bmpr1a: (TS22, RNA in situ) PMID:14681479
- Bnip3l: (TS22, RNA in situ) PMID:14681479
- Brwd1: (TS22, RNA in situ) PMID:14681479
- Btf3: (TS22, RNA in situ) PMID:14681479
- Btf3l4: (TS22, RNA in situ) PMID:14681479
- Btrc: (TS23, RNA in situ) PMID:21267068
- Bub1b: (TS22, RNA in situ) PMID:14681479
- Ca1: (TS22, RNA in situ) PMID:14681479
- Ca10: (TS22, RNA in situ) PMID:14681479
- Ca11: (TS22, RNA in situ) PMID:14681479
- Ca15: (TS22, RNA in situ) PMID:14681479
- Ca2: (TS22, RNA in situ) PMID:14681479
- Calb1: (TS22, RNA in situ) PMID:14681479; (TS22, RNA in situ) PMID:17953485
- Calb2: (TS22, RNA in situ) PMID:17953485; (TS22, RNA in situ) PMID:14681479; 2 more
- Calcb: (TS22, RNA in situ) PMID:14681479
- Calm1: (TS22, RNA in situ) PMID:14681479
- Calm2: (TS22, RNA in situ) PMID:14681479
- Calm3: (TS22, RNA in situ) PMID:14681479
- Camk2g: (TS22, RNA in situ) PMID:14681479
- Camta2: (TS23, RNA in situ) PMID:21267068
- Carns1: (TS22, RNA in situ) PMID:14681479
- Cars1: (TS22, RNA in situ) PMID:14681479
- Cask: (TS22, RNA in situ) PMID:14681479
- Cbr1: (TS22, RNA in situ) PMID:14681479
- Cbx1 (chromobox 1): (TS22, RNA in situ) PMID:14681479
- Cbx5 (chromobox 5): (TS22, RNA in situ) PMID:14681479
- Cck: (TS22, RNA in situ) PMID:18462884; (TS25, RNA in situ) PMID:18462884
- Ccn1: (TS22, RNA in situ) PMID:14681479
- Ccna2: (TS22, RNA in situ) PMID:14681479
- Ccnd2: (TS22, RNA in situ) PMID:14681479
- Ccnl2 (cyclin L2): (TS22, RNA in situ) PMID:14681479
- Cd38: (TS22, RNA in situ) PMID:14681479
- Cd81: (TS22, RNA in situ) PMID:14681479
- Cdc14a: (TS22, RNA in situ) PMID:14681479
- Cdc42: (TS23, RNA in situ) PMID:21267068
- Cdca7 (cell division cycle associated 7): (TS22, RNA in situ) PMID:14681479
- Cdh1: (TS22, RNA in situ) PMID:14681479
- Cdh10: (TS22, RNA in situ) PMID:14681479
- Cdh11: (TS24, RNA in situ) PMID:8853994; (TS22, RNA in situ) PMID:14681479
- Cdh13: (TS22, RNA in situ) PMID:14681479; (TS22, RNA in situ) PMID:17953485
- Cdh2: (TS22, RNA in situ) PMID:14681479
- Cdh20: (TS22, RNA in situ) PMID:14681479
- Cdh4: (TS22, RNA in situ) PMID:14681479
- Cdh5: (TS22, RNA in situ) PMID:14681479
- Cdh6: (TS22, RNA in situ) PMID:14681479
- Cdh8: (TS22, RNA in situ) PMID:17953485; (TS22, RNA in situ) PMID:14681479
- Cdk1: (TS22, RNA in situ) PMID:14681479
- Cdk14: (TS22, RNA in situ) PMID:14681479
- Cdk4: (TS22, RNA in situ) PMID:14681479
- Cdk5: (TS22, RNA in situ) PMID:14681479
- Cdk5r1: (TS22, RNA in situ) PMID:14681479
- Cdkn1a (cyclin dependent kinase inhibitor 1A): (TS22, RNA in situ) PMID:14681479
- Cdkn1c: (TS22, RNA in situ) PMID:14681479
- Cdo1: (TS22, RNA in situ) PMID:14681479
- Cemip2: (TS22, RNA in situ) PMID:14681479; (TS22, RNA in situ) PMID:17953485
- Cer1 (cerberus 1, DAN family BMP antagonist): (TS22, RNA in situ) PMID:17953485; (TS22, RNA in situ) PMID:14681479
- Cerk: (TS22, RNA in situ) PMID:14681479
- Ces2g: (TS22, RNA in situ) PMID:14681479
- Cfap410: (TS22, RNA in situ) PMID:14681479
- Chd2: (TS22, RNA in situ) PMID:14681479
- Chdh: (TS22, RNA in situ) PMID:14681479
- Chrd: (TS22, RNA in situ) PMID:14681479
- Chrm3: (TS22, RNA in situ) PMID:14681479
- Chrm4: (TS22, RNA in situ) PMID:14681479
- Chrna4: (TS22, RNA in situ) PMID:14681479; (TS22, RNA in situ) PMID:17953485
- Chrnb2: (TS22, RNA in situ) PMID:14681479
- Chrnb4: (TS22, RNA in situ) PMID:17953485; (TS22, RNA in situ) PMID:14681479
- Chst15: (TS22, RNA in situ) PMID:14681479
- Chst2: (TS22, RNA in situ) PMID:14681479
- Cited2: (TS22, RNA in situ) PMID:14681479
- Ckmt1: (TS22, RNA in situ) PMID:14681479
- Clybl: (TS22, RNA in situ) PMID:14681479
- Cmas: (TS22, RNA in situ) PMID:14681479
- Cnih1: (TS22, RNA in situ) PMID:14681479
- Cnih2 (cornichon family AMPA receptor auxiliary protein 2): (TS22, RNA in situ) PMID:14681479
- Cnih3: (TS22, RNA in situ) PMID:14681479
- Cnot6: (TS22, RNA in situ) PMID:14681479
- Cnr1 (cannabinoid receptor 1): (TS22, RNA in situ) PMID:14681479
- Cntn1: (TS22, RNA in situ) PMID:14681479
- Cntn3: (TS22, RNA in situ) PMID:14681479
- Col18a1: (TS22, RNA in situ) PMID:14681479
- Col4a1: (TS22, RNA in situ) PMID:14681479
- Col6a1 (collagen, type VI, alpha 1): (TS22, RNA in situ) PMID:14681479
- Copg1: (TS22, RNA in situ) PMID:14681479
- Cox4i2: (TS22, RNA in situ) PMID:14681479
- Cox5a: (TS22, RNA in situ) PMID:14681479
- Cox6a1: (TS22, RNA in situ) PMID:14681479
- Cox7a2l: (TS22, RNA in situ) PMID:14681479
- Cpd: (TS22, RNA in situ) PMID:14681479
- Cpe: (TS22, RNA in situ) PMID:14681479
- Cpt2: (TS22, RNA in situ) PMID:14681479
- Crabp1: (TS22, RNA in situ) PMID:14681479
- Crat: (TS22, RNA in situ) PMID:14681479
- Crls1: (TS22, RNA in situ) PMID:14681479
- Cry2: (TS22, RNA in situ) PMID:14681479
- Cryzl1 (crystallin zeta like 1): (TS22, RNA in situ) PMID:14681479
- Cs: (TS22, RNA in situ) PMID:14681479
- Csl: (TS22, RNA in situ) PMID:14681479
- Csnk1d: (TS23, RNA in situ) PMID:21267068
- Csnk1e: (TS23, RNA in situ) PMID:21267068
- Csnk2a1: (TS22, RNA in situ) PMID:14681479; (TS23, RNA in situ) PMID:21267068
- Csnk2a2: (TS22, RNA in situ) PMID:14681479; (TS23, RNA in situ) PMID:21267068
- Csrp1: (TS22, RNA in situ) PMID:14681479
- Ctnna1: (TS22, RNA in situ) PMID:14681479
- Ctnna2: (TS22, RNA in situ) PMID:14681479
- Ctnnb1: (TS22, RNA in situ) PMID:14681479; (TS23, RNA in situ) PMID:21267068
- Ctnnbip1: (TS23, RNA in situ) PMID:21267068
- Ctps2: (TS22, RNA in situ) PMID:14681479
- Cux1: (TS22, RNA in situ) PMID:14681479
- Cxcl12: (TS22, RNA in situ) PMID:14681479
- Cxxc4: (TS23, RNA in situ) PMID:21267068
- Cyp4f13 (cytochrome P450, family 4, subfamily f, polypeptide 13): (TS22, RNA in situ) PMID:14681479
- Cyp51 (cytochrome P450, family 51): (TS22, RNA in situ) PMID:14681479
- Daam1 (dishevelled associated activator of morphogenesis 1): (TS23, RNA in situ) PMID:21267068
- Dab1 (disabled 1): (TS22, RNA in situ) PMID:14681479
- Dact1: (TS23, RNA in situ) PMID:21267068
- Dars1: (TS22, RNA in situ) PMID:14681479
- Dazap1: (TS22, RNA in situ) PMID:14681479
- Dcc: (TS22, RNA in situ) PMID:10908620
- Dcdc5: (TS22, RNA in situ) PMID:16869982
- Dclk2: (TS22, RNA in situ) PMID:14681479
- Ddc: (TS22, RNA in situ) PMID:14681479
- Ddx5 (DEAD box helicase 5): (TS22, RNA in situ) PMID:14681479
- Dgkb: (TS22, RNA in situ) PMID:14681479
- Dgkg: (TS22, RNA in situ) PMID:14681479
- Dkk1: (TS23, RNA in situ) PMID:21267068; (TS22, RNA in situ) PMID:14681479
- Dkk3: (TS23, RNA in situ) PMID:21267068; (TS22, RNA in situ) PMID:14681479
- Dkk4: (TS23, RNA in situ) PMID:21267068; (TS22, RNA in situ) PMID:14681479
- Dld: (TS22, RNA in situ) PMID:14681479
- Dlk1 (delta like non-canonical Notch ligand 1): (TS22, RNA in situ) PMID:14681479
- Dll1 (delta like canonical Notch ligand 1): (TS22, RNA in situ) PMID:14681479
- Dlst: (TS22, RNA in situ) PMID:14681479
- Dlx1: (TS22, RNA in situ) PMID:14681479
- Dlx3: (TS22, RNA in situ) PMID:14681479
- Dlx5: (TS22, RNA in situ) PMID:14681479
- Dmrtb1: (TS26, RNA in situ) PMID:41630050
- Dnajb9: (TS22, RNA in situ) PMID:14681479
- Dnajc16: (TS22, RNA in situ) PMID:14681479
- Dpf1: (TS22, RNA in situ) PMID:14681479
- Dpf2 (double PHD fingers 2): (TS22, RNA in situ) PMID:14681479
- Dpysl2: (TS22, RNA in situ) PMID:14681479
- Dpysl3: (TS22, RNA in situ) PMID:14681479
- Dpysl4: (TS22, RNA in situ) PMID:14681479
- Drd1: (TS22, RNA in situ) PMID:14681479
- Drd2: (TS22, RNA in situ) PMID:14681479
- Dscaml1: (TS23, RNA in situ) PMID:21267068
- Dtd1: (TS22, RNA in situ) PMID:14681479
- Dtx1: (TS22, RNA in situ) PMID:14681479; (TS22, RNA in situ) PMID:17953485
- Dusp1: (TS22, RNA in situ) PMID:14681479
- Dusp10: (TS22, RNA in situ) PMID:14681479
- Dusp16: (TS22, RNA in situ) PMID:14681479
- Dusp22: (TS22, RNA in situ) PMID:14681479
- Dusp9: (TS22, RNA in situ) PMID:14681479
- Dvl1: (TS23, RNA in situ) PMID:21267068
- Dvl3: (TS23, RNA in situ) PMID:21267068
- E2f3: (TS22, RNA in situ) PMID:14681479
- E2f4: (TS22, RNA in situ) PMID:14681479
- E2f6: (TS22, RNA in situ) PMID:14681479
- E4f1: (TS22, RNA in situ) PMID:14681479
- Ebf1: (TS22, RNA in situ) PMID:9389446; (TS22, RNA in situ) PMID:14681479
- Ebf2: (TS22, RNA in situ) PMID:9389446
- Ebf3: (TS22, RNA in situ) PMID:9389446
- Echs1: (TS22, RNA in situ) PMID:14681479
- Efna1: (TS22, RNA in situ) PMID:14681479
- Efna2: (TS22, RNA in situ) PMID:14681479
- Efna3: (TS22, RNA in situ) PMID:14681479
- Efna5: (TS22, RNA in situ) PMID:14681479; (TS22, immunohistochemistry) PMID:20738842
- Efnb3: (TS22, RNA in situ) PMID:14681479; (TS22, RNA in situ) PMID:17953485
- Ehhadh: (TS22, RNA in situ) PMID:14681479
- Ehmt2 (euchromatic histone lysine N-methyltransferase 2): (TS22, RNA in situ) PMID:14681479
- Elk1: (TS22, RNA in situ) PMID:14681479
- Elk3: (TS22, RNA in situ) PMID:14681479
- Elovl2: (TS22, RNA in situ) PMID:14681479
- Elovl5: (TS22, RNA in situ) PMID:14681479
- Elovl6: (TS22, RNA in situ) PMID:14681479
- Enc1: (TS22, RNA in situ) PMID:14681479
- Eno1: (TS22, RNA in situ) PMID:14681479
- Eno2: (TS22, RNA in situ) PMID:14681479
- Eno3: (TS22, RNA in situ) PMID:14681479
- Entpd3: (TS22, RNA in situ) PMID:14681479
- Entpd6: (TS22, RNA in situ) PMID:14681479
- Eomes: (TS22, RNA in situ) PMID:14681479; (TS22, RNA in situ) PMID:17953485
- Epcip: (TS22, RNA in situ) PMID:14681479
- Epha3: (TS22, RNA in situ) PMID:14681479
- Epha4 (Eph receptor A4): (TS22, RNA in situ) PMID:14681479
- Epha5: (TS22, RNA in situ) PMID:9221918; (TS25, knock-in reporter) PMID:19326470; 3 more
- Epha7 (Eph receptor A7): (TS25, RNA in situ) PMID:8750872; (TS27, immunohistochemistry) PMID:10640695; 1 more
- Epha8: (TS22, RNA in situ) PMID:14681479
- Ephb2: (TS22, RNA in situ) PMID:14681479
- Ephb6: (TS22, RNA in situ) PMID:14681479
- Erg: (TS22, RNA in situ) PMID:14681479
- Erh: (TS22, RNA in situ) PMID:14681479
- Esr1: (TS22, RNA in situ) PMID:14681479
- Esrrb: (TS22, RNA in situ) PMID:14681479
- Ets1: (TS22, RNA in situ) PMID:14681479
- Extl3: (TS22, RNA in situ) PMID:14681479
- Fabp3: (TS22, RNA in situ) PMID:14681479
- Fah: (TS22, RNA in situ) PMID:14681479
- Fasn: (TS22, RNA in situ) PMID:14681479
- Fdps: (TS22, RNA in situ) PMID:14681479
- Fgf12: (TS22, RNA in situ) PMID:16123981; (TS22, RNA in situ) PMID:14681479
- Fgf14: (TS22, RNA in situ) PMID:17953485; (TS22, RNA in situ) PMID:16123981; 1 more
- Fgf15: (TS22, RNA in situ) PMID:17953485; (TS22, RNA in situ) PMID:14681479; 2 more
- Fgfr1: (TS22, RNA in situ) PMID:14681479
- Fgfr2: (TS22, RNA in situ) PMID:14681479
- Fgfr3: (TS22, RNA in situ) PMID:14681479
- Fgfr4: (TS22, RNA in situ) PMID:14681479
- Fh1: (TS22, RNA in situ) PMID:14681479
- Fhl1: (TS22, RNA in situ) PMID:14681479
- Fkbp3: (TS22, RNA in situ) PMID:14681479
- Flot1: (TS22, RNA in situ) PMID:14681479
- Foxb1: (TS24, RNA in situ) PMID:9878737; (TS26, knock-in reporter) PMID:9136764
- Foxb2: (TS22, RNA in situ) PMID:14681479
- Foxj2: (TS22, RNA in situ) PMID:14681479
- Frat2: (TS23, RNA in situ) PMID:21267068; (TS22, RNA in situ) PMID:14681479
- Fth1: (TS22, RNA in situ) PMID:14681479
- Fyn: (TS22, RNA in situ) PMID:14681479
- Fzd1: (TS22, RNA in situ) PMID:14681479; (TS23, RNA in situ) PMID:21267068
- Fzd10: (TS22, RNA in situ) PMID:14681479; (TS23, RNA in situ) PMID:21267068
- Fzd2 (frizzled class receptor 2): (TS22, RNA in situ) PMID:17953485; (TS22, RNA in situ) PMID:14681479; 1 more
- Fzd3: (TS23, RNA in situ) PMID:21267068; (TS22, RNA in situ) PMID:14681479
- Fzd6: (TS22, RNA in situ) PMID:14681479; (TS23, RNA in situ) PMID:21267068
- Fzd8: (TS23, RNA in situ) PMID:21267068; (TS22, RNA in situ) PMID:14681479; 1 more
- G3bp1: (TS22, RNA in situ) PMID:14681479
- Gabpa: (TS22, RNA in situ) PMID:14681479
- Gabrb1: (TS22, RNA in situ) PMID:14681479; (TS22, RNA in situ) PMID:17953485
- Gabrb2 (gamma-aminobutyric acid type A receptor subunit beta 2): (TS22, RNA in situ) PMID:17953485; (TS22, RNA in situ) PMID:14681479
- Gad1: (TS24, RNA in situ) PMID:31872525; (TS26, RNA in situ) PMID:22627282; 1 more
- Gad2: (TS22, RNA in situ) PMID:14681479; (TS22, RNA in situ) PMID:17953485
- Gadd45g: (TS22, RNA in situ) PMID:14681479
- Galk2: (TS22, RNA in situ) PMID:14681479
- Galnt12 (polypeptide N-acetylgalactosaminyltransferase 12): (TS22, RNA in situ) PMID:14681479
- Galnt17: (TS22, RNA in situ) PMID:14681479
- Galnt18: (TS22, RNA in situ) PMID:14681479
- Galnt9: (TS22, RNA in situ) PMID:14681479
- Ganab: (TS22, RNA in situ) PMID:14681479
- Gapdh: (TS22, RNA in situ) PMID:14681479
- Gars1: (TS22, RNA in situ) PMID:14681479
- Gart: (TS22, RNA in situ) PMID:14681479
- Gas1: (TS22, RNA in situ) PMID:14681479
- Gas5: (TS22, RNA in situ) PMID:14681479
- Gata2: (TS22, RNA in situ) PMID:14681479
- Gata3: (TS24, RNA in situ) PMID:31872525; (TS22, RNA in situ) PMID:14681479
- Gbp2: (TS22, RNA in situ) PMID:14681479
- Gcat: (TS22, RNA in situ) PMID:14681479
- Gch1: (TS22, RNA in situ) PMID:14681479
- Gcnt1: (TS22, RNA in situ) PMID:14681479
- Gdi2: (TS22, RNA in situ) PMID:14681479
- Ggt7 (gamma-glutamyltransferase 7): (TS22, RNA in situ) PMID:14681479
- Ghitm: (TS22, RNA in situ) PMID:14681479
- Gja1: (TS22, RNA in situ) PMID:14681479
- Glrx2: (TS22, RNA in situ) PMID:14681479
- Gls: (TS22, RNA in situ) PMID:14681479
- Glul: (TS22, RNA in situ) PMID:14681479
- Gm20186: (TS22, RNA in situ) PMID:14681479
- Gmps: (TS22, RNA in situ) PMID:14681479
- Gnai2: (TS22, RNA in situ) PMID:14681479
- Gnao1: (TS22, RNA in situ) PMID:14681479
- Gnpat: (TS22, RNA in situ) PMID:14681479
- Golga4: (TS22, RNA in situ) PMID:14681479
- Got1: (TS22, RNA in situ) PMID:14681479
- Got2: (TS22, RNA in situ) PMID:14681479
- Gpam: (TS22, RNA in situ) PMID:14681479
- Gpd2: (TS22, RNA in situ) PMID:14681479
- Gpi1: (TS22, RNA in situ) PMID:14681479
- Gpr101: (TS22, RNA in situ) PMID:14681479
- Gpr88: (TS22, RNA in situ) PMID:14681479
- Gpt: (TS22, RNA in situ) PMID:14681479
- Gpx1 (glutathione peroxidase 1): (TS22, RNA in situ) PMID:14681479
- Gpx6: (TS22, RNA in situ) PMID:14681479
- Gria1: (TS22, RNA in situ) PMID:17953485; (TS22, RNA in situ) PMID:14681479
- Grik1: (TS22, RNA in situ) PMID:14681479
- Grin1: (TS22, RNA in situ) PMID:14681479; (TS22, RNA in situ) PMID:17953485
- Grm1: (TS22, RNA in situ) PMID:17953485; (TS22, RNA in situ) PMID:14681479
- Grm3 (glutamate receptor, metabotropic 3): (TS22, RNA in situ) PMID:17953485; (TS22, RNA in situ) PMID:14681479
- Gsk3b: (TS23, RNA in situ) PMID:21267068
- Gstm2: (TS22, RNA in situ) PMID:14681479
- Gstm5: (TS22, RNA in situ) PMID:14681479
- Gstp1: (TS22, RNA in situ) PMID:14681479
- Gstt1: (TS22, RNA in situ) PMID:14681479
- Gstz1: (TS22, RNA in situ) PMID:14681479
- Gsx1: (TS22, RNA in situ) PMID:14681479
- Gtf3c2: (TS22, RNA in situ) PMID:14681479
- Gucy1a1: (TS22, RNA in situ) PMID:14681479
- Gucy1b1: (TS22, RNA in situ) PMID:14681479
- Gusb: (TS22, RNA in situ) PMID:14681479
- Gys1: (TS22, RNA in situ) PMID:14681479
- H2bc4: (TS22, RNA in situ) PMID:14681479
- Hadha: (TS22, RNA in situ) PMID:14681479
- Hagh: (TS22, RNA in situ) PMID:14681479
- Hap1: (TS22, RNA in situ) PMID:14681479
- Hars1: (TS22, RNA in situ) PMID:14681479
- Hecw1: (TS22, RNA in situ) PMID:14681479
- Hes6: (TS22, RNA in situ) PMID:14681479
- Hexb: (TS22, RNA in situ) PMID:14681479
- Hgd: (TS22, RNA in situ) PMID:14681479
- Hipk2 (homeodomain interacting protein kinase 2): (TS22, RNA in situ) PMID:14681479
- Hk1: (TS22, RNA in situ) PMID:14681479
- Hk2: (TS22, RNA in situ) PMID:14681479
- Hmgcs1: (TS22, RNA in situ) PMID:14681479
- Hmgcs2: (TS22, RNA in situ) PMID:14681479
- Hmgn1: (TS22, RNA in situ) PMID:14681479
- Hnrnpdl: (TS22, RNA in situ) PMID:14681479
- Hoxa2: (TS22, RNA in situ) PMID:14681479
- Hs3st2 (heparan sulfate (glucosamine) 3-O-sulfotransferase 2): (TS22, RNA in situ) PMID:14681479
- Hs3st3b1 (heparan sulfate (glucosamine) 3-O-sulfotransferase 3B1): (TS22, RNA in situ) PMID:14681479
- Hs6st1: (TS22, RNA in situ) PMID:14681479
- Hsd11b2: (TS22, RNA in situ) PMID:14681479
- Hsd3b1: (TS22, RNA in situ) PMID:14681479
- Hsd3b6: (TS22, RNA in situ) PMID:14681479
- Hspb7: (TS22, RNA in situ) PMID:14681479
- Iars2: (TS22, RNA in situ) PMID:14681479
- Icmt: (TS22, RNA in situ) PMID:14681479
- Id2: (TS24, RNA in situ) PMID:7637581
- Id4: (TS24, RNA in situ) PMID:8989524
- Ide: (TS22, RNA in situ) PMID:14681479
- Idh1: (TS22, RNA in situ) PMID:14681479
- Idh3a: (TS22, RNA in situ) PMID:14681479
- Ifit1: (TS22, RNA in situ) PMID:14681479
- Ifnar1: (TS22, RNA in situ) PMID:14681479
- Igf1: (TS22, RNA in situ) PMID:14681479
- Igf2: (TS22, RNA in situ) PMID:14681479
- Igfbpl1: (TS24, RNA in situ) PMID:17175204; (TS22, RNA in situ) PMID:14681479; 1 more
- Il10rb: (TS22, RNA in situ) PMID:14681479
- Inppl1: (TS22, RNA in situ) PMID:14681479
- Invs: (TS23, RNA in situ) PMID:21267068
- Ip6k2: (TS22, RNA in situ) PMID:14681479
- Irx1: (TS22, RNA in situ) PMID:14681479
- Irx2: (TS22, RNA in situ) PMID:14681479; (TS23, RNA in situ) PMID:21267068
- Irx3: (TS22, RNA in situ) PMID:14681479
- Islr2: (TS22, RNA in situ) PMID:14681479
- Itga3: (TS22, RNA in situ) PMID:14681479
- Itga4: (TS22, RNA in situ) PMID:14681479
- Itsn1: (TS22, RNA in situ) PMID:14681479
- Ivd: (TS22, RNA in situ) PMID:14681479
- Jam2: (TS22, RNA in situ) PMID:14681479
- Jarid2: (TS22, RNA in situ) PMID:14681479
- Jun: (TS22, RNA in situ) PMID:14681479
- Kars1: (TS22, RNA in situ) PMID:14681479
- Kcnj6: (TS22, RNA in situ) PMID:17953485; (TS22, RNA in situ) PMID:14681479
- Kdm1b: (TS22, RNA in situ) PMID:14681479
- Kif11: (TS22, RNA in situ) PMID:14681479
- Kif15: (TS22, RNA in situ) PMID:14681479
- Kif4: (TS22, RNA in situ) PMID:14681479
- Kif5a: (TS22, RNA in situ) PMID:14681479
- Kif5b (kinesin family member 5B): (TS22, RNA in situ) PMID:14681479
- Kifc1: (TS22, RNA in situ) PMID:14681479
- Kifc2: (TS22, RNA in situ) PMID:14681479
- Kifc5b: (TS22, RNA in situ) PMID:14681479
- Kirrel3: (TS24, RNA in situ) PMID:22205279
- Kitl: (TS22, RNA in situ) PMID:14681479
- Kmt2e: (TS22, RNA in situ) PMID:14681479
- Kmt5c: (TS22, RNA in situ) PMID:14681479
- Kpna2: (TS22, RNA in situ) PMID:14681479
- Kremen1: (TS22, RNA in situ) PMID:14681479; (TS23, RNA in situ) PMID:21267068
- Kyat1: (TS22, RNA in situ) PMID:14681479
- L1cam: (TS22, RNA in situ) PMID:14681479
- Lamc1: (TS22, RNA in situ) PMID:14681479
- Lancl1: (TS22, RNA in situ) PMID:14681479
- Lap3: (TS22, RNA in situ) PMID:14681479
- Lars1: (TS22, RNA in situ) PMID:14681479
- Ldb1: (TS23, RNA in situ) PMID:21267068
- Ldha: (TS22, RNA in situ) PMID:14681479
- Lef1: (TS23, RNA in situ) PMID:21267068; (TS22, RNA in situ) PMID:14681479
- Lhx1 (LIM homeobox protein 1): (TS22, RNA in situ) PMID:14681479; (TS22, RNA in situ) PMID:17953485
- Lhx2: (TS22, RNA in situ) PMID:14681479; (TS22, RNA in situ) PMID:17953485
- Lhx3 (LIM homeobox protein 3): (TS22, RNA in situ) PMID:14681479
- Lhx5: (TS22, RNA in situ) PMID:17953485; (TS22, RNA in situ) PMID:14681479

Structure: pretectum
Identifier: EMAPA:32778
Parent terms: part of forebrain-midbrain boundary region
Child terms with annotated genes: pretectal nucleus (5)
